IL 2 signaling pathway
Rattus norvegicus, Wikipathways, Enrichment Map gene sets

Identifier: WP569

Genes (61):
- Gab2 (GRB2-associated binding protein 2)
- Stat3 (signal transducer and activator of transcription 3)
- Syk (spleen associated tyrosine kinase)
- Il2 (interleukin 2)
- Map2k1 (mitogen activated protein kinase kinase 1)
- Tert (telomerase reverse transcriptase)
- Socs1 (suppressor of cytokine signaling 1)
- Crk (CRK proto-oncogene, adaptor protein)
- Sos1 (SOS Ras/Rac guanine nucleotide exchange factor 1)
- Shc1 (SHC adaptor protein 1)
- Jak2 (Janus kinase 2)
- Ptpn11 (protein tyrosine phosphatase, non-receptor type 11)
- Lck (LCK proto-oncogene, Src family tyrosine kinase)
- Ybx1 (Y box binding protein 1)
- Nr3c1 (nuclear receptor subfamily 3, group C, member 1)
- Prkcz (protein kinase C, zeta)
- Rack1 (receptor for activated C kinase 1)
- Eif3b (eukaryotic translation initiation factor 3, subunit B)
- Chuk (component of inhibitor of nuclear factor kappa B kinase complex)
- Foxo3 (forkhead box O3)
- Grb2 (growth factor receptor bound protein 2)
- Pik3r1 (phosphoinositide-3-kinase regulatory subunit 1)
- Irs2 (insulin receptor substrate 2)
- Ets2 (ETS proto-oncogene 2, transcription factor)
- Socs3 (suppressor of cytokine signaling 3)
- Rela (RELA proto-oncogene, NF-kB subunit)
- Pik3ca (phosphatidylinositol-4,5-bisphosphate 3-kinase, catalytic subunit alpha)
- Fyn (FYN proto-oncogene, Src family tyrosine kinase)
- Plcb1 (phospholipase C beta 1)
- Mapk9 (mitogen-activated protein kinase 9)
- Stat5a (signal transducer and activator of transcription 5A)
- Nfkb1 (nuclear factor kappa B subunit 1)
- Mapk3 (mitogen activated protein kinase 3)
- Akt1 (AKT serine/threonine kinase 1)
- Mapk8 (mitogen-activated protein kinase 8)
- Jak1 (Janus kinase 1)
- Mtor (mechanistic target of rapamycin kinase)
- Cxhxorf65 (similar to human chromosome X open reading frame 65)
- Cd53 (Cd53 molecule)
- Pik3cd (phosphatidylinositol-4,5-bisphosphate 3-kinase, catalytic subunit delta)
- Itm2b (integral membrane protein 2B)
- Stam (signal transducing adaptor molecule)
- Crkl (CRK like proto-oncogene, adaptor protein)
- Pik3r2 (phosphoinositide-3-kinase regulatory subunit 2)
- Mknk1 (MAPK interacting serine/threonine kinase 1)
- Rps6kb1 (ribosomal protein S6 kinase B1)
- Nmi (N-myc (and STAT) interactor)
- Mapkapk2 (MAPK activated protein kinase 2)
- Mapk14 (mitogen activated protein kinase 14)
- Lyn (LYN proto-oncogene, Src family tyrosine kinase)
- Eif4e (eukaryotic translation initiation factor 4E)
- Pik3cg (phosphatidylinositol-4,5-bisphosphate 3-kinase, catalytic subunit gamma)
- Il2ra (interleukin 2 receptor subunit alpha)
- Stat5b (signal transducer and activator of transcription 5B)
- Il2rg (interleukin 2 receptor subunit gamma)
- Jak3 (Janus kinase 3)
- Stam2 (signal transducing adaptor molecule 2)
- Ptk2b (protein tyrosine kinase 2 beta)
- Raf1 (Raf-1 proto-oncogene, serine/threonine kinase)
- Mapk1 (mitogen activated protein kinase 1)
- Ptpn6 (protein tyrosine phosphatase, non-receptor type 6)
